psd
Homo sapiens, Harmonizome dataset GeneRIF Biological Term Annotations

pleckstrin and Sec7 domain containing. This gene encodes a Plekstrin homology and SEC7 domains-containing protein that functions as a guanine nucleotide exchange factor. The encoded protein regulates signal transduction by activating ADP-ribosylation factor 6. Alternative splicing results in multiple transcript variants. [provided by RefSeq, Aug 2012] (NCBI Entrez Gene Database, 5662)

Set type: biological term
Association: gene-biological term associations from literature-supported statements describing functions of genes
Measurement: association by literature curation

Genes (9):
APOE BDNF GRIK5 MARCKS PER3 PROS1 PSD RAC1 SLC6A4
